Organism: Macaca mulatta
Source: Gene Ontology annotations
Aspect: biological process
Evidence codes: IEA electronic annotation

Genes annotated directly (3):
- DDI1 (DNA damage inducible 1 homolog 1): involved in, IEA
- DDIAS (DNA damage induced apoptosis suppressor): involved in, IEA
- RTF2 (replication termination factor 2): involved in, IEA

GO term: regulation of DNA stability
Any process that modulates the stability of DNA.
Identifier: GO:0097752
Parent terms: is a regulation of biological quality
